Gene set: GOBP_CYTOPLASMIC_PATTERN_RECOGNITION_RECEPTOR_SIGNALING_PATHWAY
Species: Mus musculus
Database: MSigDB 2026.2.Mm, GO biological process
Description: cytoplasmic pattern recognition receptor signaling pathway
Exact source: GO:0002753

Members (251):
Herc6, Pcbp2, Trim69, Rictor, Trim11, Or6a2, Casp1, Xpnpep1, Zdhhc3, Rnf34, Ifih1, Map2k6, Plcg2, Nploc4, Irgm1, Steep1, Frk, Oas1h, Zdhhc5, Dhx33, Nlrp6, Irf7, Igtp, Kat2a, Syk,
Fbxl2, Zdhhc12, Ppp6c, Rnf185, Trim31, Washc4, Slc15a4, Nfkbia, Slc46a2, Btk, Irak4, Ptpn6, Ifi207, Prkdc, Phb1, Cul5, Zdhhc4, Riok3, Tlr9, Epg5, Nop53, Ipo5, Aars2, Znfx1, Traf6,
Dpp8, Msr1, Ddx3x, Stmp1, Oas1f, Wdfy1, Tlr6, Csnk1a1, Rnf170, Tlr13, Dpp9, Tlr7, Casp4, Hspa1b, Oas1c, Sting1, Spsb3, Nlrx1, Myo1f, Mefv, Ptprs, Nod2, Zc3hav1, Pycard, Enpp3,
Parp1, Fam120a, Rnf39, Map2k3, Nlrp1a, Ppp2ca, Erbin, Sirt2, Pum2, Slc19a1, Mapk14, Rigi, Pld3, Znrf4, Gsdmd, Smpdl3a, Hspa8, Eif2ak2, Oas1a, Mapk8, Gnas, Usp15, Irgm2, Pum1, Src,
Tnip2, Trim15, Dhx58, Lats1, Aurkb, Rnf7, Ddx39a, Cpt1a, Trim65, Usp17le, F2rl1, Trex1, Tab1, Nek7, Lyplal1, Usp50, Pikfyve, Hdac6, Scimp, Lamp2, Gbp2, Zdhhc9, Cd86, Atat1, Ripk2,
Tspan6, Ubqln1, Marchf5, Hcfc2, Irf3, Gpatch3, Lacc1, Casr, Tbk1, Zdhhc18, Pik3ap1, Trim25, Nlrp3, Clpb, Tnf, Rsad2, Oas1d, Ogt, Lsm14a, Adcy7, Cptp, Tarbp2, Tirap, Nagk, Egfr,
Havcr2, Tasl, Slc15a2, Trim10, Hmgb1, Rftn1, Mapk11, Ufd1, Traf3ip3, Zdhhc1, Lyn, Otulin, Ticam1, Rnf125, Ywhae, Ufl1, Oasl1, Map3k20, Prmt5, Kcnk6, Myd88, Nod1, Gramd4, Ddx60, Pld4,
Nlrc3, Irf2, Ankrd17, Ddx41, Banf1, Oas3, Gkn2, Trem2, Tax1bp1, C1qbp, Irak1, Abhd8, Peli2, Ddx56, Dhx35, Zcchc3, Peli3, Mark4, Treml4, Ppt1, Slc15a3, Armh3, Nek9, Ptpn22, Becn1,
Tnfaip3, Akt1, Pepd, Alpk1, Tifa, Ranbp2, Itch, Abhd17a, Kcnk13, Nlrp1b, Ccdc92, Cd300ld3, P2rx7, Tlr8, Znrf1, Tlr3, Tkfc, Mul1, Xiap, Cd36, Prkd1, Rab7b, Rela, Trim56, Usp18,
Irf1, Rtn4, Peli1, Cgas, Nr1h4, Brcc3dc, Sec14l1, Rnf135, Brcc3, Map3k7, Inava, Mavs, Lats2, Irf5, Tlr4, Hspa1a, Kat5, Phb2, Trim3, Gbp5, Elp6, Kcnj8, Oas1e, Trim30a, Rnf144a,
Unc93b1
